# 13-lipoxin reductase activity

Organism: Sus scrofa
Source: Gene Ontology annotations
Aspect: molecular function
Evidence codes: EXP inferred from experiment; IDA direct assay; IEA electronic annotation; TAS traceable author statement

Catalysis of the reaction: 15-oxo-(5S,6R)-dihydroxy-(7E,9E,11Z,13E)-eicosatetraenoate + NADH + H+ = 15-oxo-(5S,6R)-dihydroxy-(7E,9E,11Z)-eicosatrienoate + NAD+.

Genes annotated directly (1):
- PTGR1 (prostaglandin reductase 1): enables, EXP PMID:10837478; IDA PMID:11688989; TAS; IEA

Identifier: GO:0036185
Parent terms: is a oxidoreductase activity, acting on the CH-OH group of donors, NAD or NADP as acceptor
